Cell type: T cell, Optic nerve
Species: Homo sapiens
Database: CellMarker 2.0
Cell Ontology: CL:0000084
Papers: Visual functional and histopathological correlation in experimental autoimmune optic neuritis. Investigative ophthalmology & visual science 2012 (PMID 22969072)
Tissue: Optic nerve
Condition: normal

Marker genes (1):
- CD3: experiment (PMID 22969072)
